Structure: muscle cell of mesothoracic ventral oblique muscle 2
Species: Drosophila melanogaster
Database: Alliance of Genome Resources curated wild-type expression
Description: Any muscle cell (FBbt:00005074) that is part of some mesothoracic ventral oblique muscle 2 (FBbt:00058368).
Identifier: FBbt:00000537
Synonyms: muscle cell of mesothoracic ventral external oblique muscle 2; T2 veo2 cell; T2 VO2 cell
Parent terms: is a mesothoracic ventral oblique muscle cell; is a muscle cell of ventral oblique muscle 2; part of mesothoracic ventral oblique muscle 2

Genes expressed here (1):
- Ptx1 (Ptx1): (embryonic stage 16, in situ reporter) PMID:9431811
